Organism: Homo sapiens
Source: miEAA, miRTarBase mature

microRNAs (16):
hsa-miR-4517, hsa-miR-3679-3p, hsa-miR-5583-3p, hsa-miR-205-5p, hsa-miR-335-5p, hsa-miR-889-3p, hsa-miR-4446-5p, hsa-miR-6885-3p, hsa-miR-155-5p, hsa-miR-4482-3p, hsa-miR-744-3p, hsa-miR-6826-3p, hsa-miR-1298-5p, hsa-miR-6756-3p, hsa-miR-129-5p, hsa-miR-3127-3p

microRNA set: KLHL5
